gap junction assembly
Homo sapiens, Gene Ontology annotations

Assembly of gap junctions, which are found in most animal tissues, and serve as direct connections between the cytoplasms of adjacent cells. They provide open channels through the plasma membrane, allowing ions and small molecules (less than approximately a thousand daltons) to diffuse freely between neighboring cells, but preventing the passage of proteins and nucleic acids.

Identifier: GO:0016264
Parent terms: is a cell-cell junction assembly
Aspect: biological process
Evidence codes: IBA biological aspect of ancestor; IDA direct assay; IEA electronic annotation; IMP mutant phenotype; ISS sequence or structural similarity; NAS non-traceable author statement; TAS traceable author statement

Genes annotated directly (8):
- GJD3 (gap junction protein delta 3): involved in, IDA PMID:12154091
- GJA1 (gap junction protein alpha 1): involved in, TAS PMID:15709751
- CTNNA1 (catenin alpha 1): involved in, IEA
- GJA5 (gap junction protein alpha 5): involved in, IMP (occurs in myocardium of atrium; occurs in muscle cell) PMID:16790700; IDA PMID:22247482; IMP PMID:23348765
- GJB6 (gap junction protein beta 6): involved in, NAS PMID:12767933; IMP PMID:19285977
- GJB1 (gap junction protein beta 1): involved in, TAS
- GJC1 (gap junction protein gamma 1): involved in, ISS; IEA
- GJB2 (gap junction protein beta 2): involved in, IDA PMID:12767933; IBA
